# mechanoreceptor activity

Organism: Homo sapiens
Source: Gene Ontology annotations
Aspect: molecular function
Evidence codes: IDA direct assay; IEA electronic annotation

Combining with a mechanical force and transmitting the signal from one side of the membrane to the other to initiate a change in cell activity or state as part of signal transduction.

Genes annotated directly (1):
- APLNR (apelin receptor): enables, IDA PMID:22810587; IEA

Identifier: GO:0140897
Parent terms: is a transmembrane signaling receptor activity
